# androstan-3-alpha,17-beta-diol dehydrogenase (NAD+) activity

Organism: Macaca mulatta
Source: Gene Ontology annotations
Aspect: molecular function
Evidence codes: IBA biological aspect of ancestor; IEA electronic annotation

Catalysis of the reaction: NAD+ + androstan-3-alpha,17-beta-diol = 17-beta-hydroxyandrostan-3-one + NADH + H+.

Genes annotated directly (1):
- DHRS9 (dehydrogenase/reductase 9): enables, IBA; IEA

Genes annotated directly: enables, IEA (8):
AKR1C1, AKR1C2, AKR1D1, HSD17B10, HSD17B6, LOC711440, LOC722496, RDH5

Identifier: GO:0047044
Parent terms: is a steroid dehydrogenase activity, acting on the CH-OH group of donors, NAD or NADP as acceptor
